Organism: Caenorhabditis elegans
Source: Gene Ontology annotations
Aspect: molecular function
Evidence codes: IBA biological aspect of ancestor; IEA electronic annotation

Genes annotated directly (2):
- pfkb-1.1: enables, IEA; IBA
- pfkb-1.2 (Fructose-2,6-bisphosphatase): enables, IEA; IBA

GO term: 6-phosphofructo-2-kinase activity
Catalysis of the reaction: beta-D-fructose 6-phosphate + ATP = beta-D-fructose 2,6-bisphosphate + ADP + 2 H+.
Identifier: GO:0003873
Parent terms: is a phosphofructokinase activity
